Disease: spermatogenic failure 20
Species: Homo sapiens
Database: Alliance of Genome Resources disease annotations
Description: A spermatogenic failure that is characterized by autosomal recessive inheritance of sperm flagellar morphological abnormalities that has material basis in mutation in the CFAP44 gene on chromosome 3q13.
Identifier: DOID:0070166
Synonyms: SPGF20
Parent terms: is a autosomal recessive disease; is a spermatogenic failure
Evidence codes: IAGP association of genotype and phenotype; IEA electronic annotation

Associated genes (1):
- CFAP44 (cilia and flagella associated protein 44): implicated, IAGP | implicated via orthology, IEA based on Cfap44 (Mmu)
